Organism: Xenopus laevis
Source: Alliance of Genome Resources disease annotations
Evidence codes: IEA electronic annotation

Associated genes (1):
- stx1b.L (syntaxin 1B L homeolog): implicated via orthology, IEA based on STX1B (Hsa)

Disease: generalized epilepsy with febrile seizures plus 9
A generalized epilepsy with febrile seizures plus that has material basis in heterozygous mutation in STX1B on chromosome 16p11.2.
Identifier: DOID:0111301
Synonyms: GEFS+9; GEFS+, type 9; GEFSP9; generalised epilepsy with febrile seizures plus 9; generalised epilepsy with febrile seizures plus type 9; generalized epilepsy with febrile seizures plus, type 9
Parent terms: is a generalized epilepsy with febrile seizures plus
